# cortical plate (part 5 of 5)

Organism: Mus musculus
Source: Alliance of Genome Resources curated wild-type expression
Aspect: anatomical structure

Genes expressed here, continued:
- Sipa1l1: (TS24, RNA in situ) PMID:20436479; (TS22, RNA in situ) PMID:20436479; 1 more
- Sipa1l2: (TS22, RNA in situ) PMID:34321999
- Sir2l1: (TS22, RNA in situ) PMID:34321999
- Sirpa: (TS22, RNA in situ) PMID:34321999
- Sirt1: (TS27, immunohistochemistry) PMID:21054562; (TS26, immunohistochemistry) PMID:21054562; 1 more
- Siva1: (TS22, RNA in situ) PMID:34321999
- Six2: (TS22, RNA in situ) PMID:34321999
- Skap2: (TS22, RNA in situ) PMID:34321999
- Skp1: (TS22, RNA in situ) PMID:30186101; (TS22, RNA in situ) PMID:34321999
- Sla: (TS22, RNA in situ) PMID:34321999
- Slain2: (TS22, RNA in situ) PMID:34321999
- Slc16a1 (solute carrier family 16 (monocarboxylic acid transporters), member 1): (TS22, RNA in situ) PMID:34321999
- Slc17a6: (TS22, RNA in situ) PMID:20436479; (TS20, RNA in situ) PMID:20436479; 1 more
- Slc17a7: (TS25, RNA in situ) PMID:17651422; (TS22, RNA in situ) PMID:34321999; 3 more
- Slc1a1 (solute carrier family 1 (neuronal/epithelial high affinity glutamate transporter, system Xag), member 1): (TS22, RNA in situ) PMID:34321999
- Slc1a2: (TS22, RNA in situ) PMID:34321999
- Slc1a4 (solute carrier family 1 (glutamate/neutral amino acid transporter), member 4): (TS22, RNA in situ) PMID:34321999
- Slc22a15: (TS22, RNA in situ) PMID:34321999
- Slc23a2: (TS21, immunohistochemistry) PMID:27596508; (TS25, RNA in situ) PMID:27596508; 4 more
- Slc25a20: (TS22, RNA in situ) PMID:34321999
- Slc25a22: (TS22, RNA in situ) PMID:34321999
- Slc25a5: (TS22, RNA in situ) PMID:34321999
- Slc25a51: (TS22, RNA in situ) PMID:34321999
- Slc29a4: (TS22, RNA in situ) PMID:34321999
- Slc2a3: (TS22, RNA in situ) PMID:34321999
- Slc30a3: (TS26, RNA in situ) PMID:12401442
- Slc32a1: (TS22, RNA in situ) PMID:34321999
- Slc35b3: (TS22, RNA in situ) PMID:19521500
- Slc35b4 (solute carrier family 35, member B4): (TS22, RNA in situ) PMID:20798045
- Slc37a4: (TS22, RNA in situ) PMID:34321999
- Slc39a6: (TS22, RNA in situ) PMID:19521500
- Slc43a2: (TS22, RNA in situ) PMID:34321999
- Slc44a1: (TS22, RNA in situ) PMID:34321999
- Slc4a10: (TS22, RNA in situ) PMID:34321999
- Slc50a1: (TS22, RNA in situ) PMID:34321999
- Slc5a3: (TS22, RNA in situ) PMID:34321999
- Slc66a2: (TS22, RNA in situ) PMID:34321999
- Slc6a15: (TS22, RNA in situ) PMID:34321999
- Slc6a17: (TS22, RNA in situ) PMID:34321999
- Slc6a6: (TS22, RNA in situ) PMID:34321999
- Slc7a10: (TS22, RNA in situ) PMID:20798045
- Slc7a4: (TS22, RNA in situ) PMID:34321999
- Slc8a1: (TS22, RNA in situ) PMID:34321999; (TS23, RNA in situ) PMID:21862448
- Slc8a3: (TS22, RNA in situ) PMID:34321999
- Slf1: (TS22, RNA in situ) PMID:34321999
- Slit1: (TS23, RT-PCR) PMID:21862448; (TS22, RNA in situ) PMID:12515855; 4 more
- Slit2 (slit guidance ligand 2): (TS20, RNA in situ) PMID:20436479; (TS24, RNA in situ) PMID:20436479; 2 more
- Slit3: (TS24, RNA in situ) PMID:22349628
- Slitrk1: (TS22, RNA in situ) PMID:34321999; (TS25, RNA in situ) PMID:14550773; 1 more
- Slitrk2: (TS26, RNA in situ) PMID:19924824; (TS25, RNA in situ) PMID:14550773
- Slitrk3: (TS25, RNA in situ) PMID:14550773; (TS26, RNA in situ) PMID:19924824
- Slitrk4: (TS25, RNA in situ) PMID:14550773; (TS26, RNA in situ) PMID:19924824
- Slitrk5: (TS26, RNA in situ) PMID:19924824; (TS25, RNA in situ) PMID:14550773
- Sltm: (TS22, RNA in situ) PMID:34321999
- Smad1: (TS22, RNA in situ) PMID:34321999
- Smad2: (TS22, RNA in situ) PMID:34321999
- Smad4: (TS22, RNA in situ) PMID:19521500
- Smad5: (TS22, RNA in situ) PMID:34321999
- Smarca2 (SWI/SNF related BAF chromatin remodeling complex subunit ATPase 2): (TS23, immunohistochemistry) PMID:23359715; (TS26, immunohistochemistry) PMID:23359715; 3 more
- Smarca4: (TS22, RNA in situ) PMID:34321999
- Smarca5: (TS22, RNA in situ) PMID:34321999
- Smarcal1 (SNF2 related chromatin remodeling ATPase like 1): (TS22, RNA in situ) PMID:30186101; (TS22, RNA in situ) PMID:34321999
- Smarcb1: (TS22, RNA in situ) PMID:34321999; (TS22, RNA in situ) PMID:30186101
- Smarcc1: (TS22, RNA in situ) PMID:30186101; (TS22, RNA in situ) PMID:34321999
- Smarcc2: (TS22, RNA in situ) PMID:30186101; (TS22, RNA in situ) PMID:34321999
- Smarcd1: (TS22, RNA in situ) PMID:30186101; (TS22, RNA in situ) PMID:34321999
- Smarcd3: (TS22, RNA in situ) PMID:30186101; (TS22, RNA in situ) PMID:34321999
- Smarce1: (TS22, RNA in situ) PMID:30186101; (TS22, RNA in situ) PMID:34321999
- Smc1a (structural maintenance of chromosomes 1A): (TS22, RNA in situ) PMID:34321999
- Smg1: (TS22, RNA in situ) PMID:34321999
- Smg6 (SMG6 nonsense mediated mRNA decay factor): (TS22, RNA in situ) PMID:34321999
- Smim14: (TS22, RNA in situ) PMID:34321999
- Smim48: (TS22, RNA in situ) PMID:34321999
- Smox: (TS22, RNA in situ) PMID:34321999
- Smpd3: (TS22, RNA in situ) PMID:34321999
- Smurf1: (TS22, RNA in situ) PMID:34321999
- Smyd3 (SET and MYND domain containing 3): (TS22, RNA in situ) PMID:34321999
- Snai1: (TS24, immunohistochemistry) PMID:24719096
- Snai2: (TS22, RNA in situ) PMID:34321999
- Snap23: (TS22, RNA in situ) PMID:34321999
- Snap25: (TS22, RNA in situ) PMID:34321999
- Snap91: (TS22, RNA in situ) PMID:34321999
- Snapc3 (small nuclear RNA activating complex, polypeptide 3): (TS22, RNA in situ) PMID:34321999
- Snca (synuclein, alpha): (TS22, immunohistochemistry) PMID:19885730; (TS22, RNA in situ) PMID:34321999; 5 more
- Sncb: (TS26, immunohistochemistry) PMID:9648883; (TS23, immunohistochemistry) PMID:9648883; 1 more
- Snd1: (TS22, RNA in situ) PMID:34321999
- Snhg11: (TS22, RNA in situ) PMID:20436479; (TS20, RNA in situ) PMID:20436479; 2 more
- Snip1: (TS22, RNA in situ) PMID:19521500
- Snn: (TS22, RNA in situ) PMID:34321999
- Snx12 (sorting nexin 12): (TS22, immunohistochemistry) PMID:22109349; (TS20, immunohistochemistry) PMID:22109349; 2 more
- Snx17: (TS22, RNA in situ) PMID:34321999
- Snx3: (TS26, RNA in situ) PMID:20817026; (TS23, RNA in situ) PMID:20817026
- Snx6: (TS22, RNA in situ) PMID:34321999
- Socs2: (TS25, RNA in situ) PMID:10867663; (TS22, RNA in situ) PMID:10867663
- Socs7: (TS23, RNA in situ) PMID:15494444
- Sod1: (TS25, RNA in situ) PMID:17786570
- Sorbs1: (TS22, RNA in situ) PMID:34321999; (TS22, RNA in situ) PMID:19521500
- Sorcs1: (TS24, RNA in situ) PMID:11201086
- Sorl1: (TS26, RNA in situ) PMID:18055048; (TS24, RNA in situ) PMID:18055048; 2 more
- Sowaha: (TS22, RNA in situ) PMID:18799682
- Sox11: (TS22, RT-PCR) PMID:21873192; (TS27, RNA in situ) PMID:10925158; 7 more
- Sox13: (TS23, immunohistochemistry) PMID:15896852
- Sox14: (TS20, RNA in situ) PMID:20436479; (TS22, RNA in situ) PMID:20436479; 1 more
- Sox2: (TS21, immunohistochemistry) PMID:23571214
- Sox4: (TS24, RNA in situ) PMID:10925158; (TS24, RNA in situ) PMID:20436479; 4 more
- Sox5: (TS22, RNA in situ) PMID:18448089; (TS22, RNA in situ) PMID:34321999
- Sp1: (TS26, immunohistochemistry) PMID:14576192
- Sp4: (TS26, immunohistochemistry) PMID:14576192
- Sp9: (TS22, RNA in situ) PMID:34321999
- Spag9: (TS22, RNA in situ) PMID:34321999
- Spast: (TS22, RNA in situ) PMID:34321999
- Spata13: (TS24, RNA in situ) PMID:20436479; (TS20, RNA in situ) PMID:20436479; 1 more
- Spc25: (TS24, RNA in situ) PMID:20436479; (TS22, RNA in situ) PMID:20436479; 1 more
- Spin1 (spindlin 1): (TS22, RNA in situ) PMID:34321999
- Spock1: (TS22, RNA in situ) PMID:34321999
- Spop: (TS22, RNA in situ) PMID:34321999
- Spred1: (TS25, RNA in situ) PMID:20047999
- Spred2: (TS22, RNA in situ) PMID:19521500
- Spry2: (TS20, RNA in situ) PMID:20436479; (TS22, RNA in situ) PMID:20436479; 2 more
- Spryd3: (TS22, RNA in situ) PMID:34321999
- Spsb4: (TS22, RNA in situ) PMID:34321999
- Sptan1: (TS22, RNA in situ) PMID:34321999
- Sptbn1: (TS22, RNA in situ) PMID:34321999; (TS22, RNA in situ) PMID:19521500
- Srcap: (TS22, RNA in situ) PMID:30186101; (TS22, RNA in situ) PMID:34321999
- Srf: (TS20, RNA in situ) PMID:20436479; (TS24, RNA in situ) PMID:20436479; 1 more
- Srgap1: (TS22, RNA in situ) PMID:19137586; (TS24, RNA in situ) PMID:19137586; 1 more
- Srgap2: (TS22, RNA in situ) PMID:34321999; (TS22, RNA in situ) PMID:19137586; 4 more
- Srgap3: (TS21, RNA in situ) PMID:19137586; (TS24, RNA in situ) PMID:19137586; 2 more
- Srp14: (TS22, RNA in situ) PMID:34321999
- Srsf11: (TS22, RNA in situ) PMID:34321999; (TS22, RNA in situ) PMID:23818142
- Srsf3: (TS22, RNA in situ) PMID:23818142; (TS22, RNA in situ) PMID:34321999
- Srsf7 (serine and arginine-rich splicing factor 7): (TS22, RNA in situ) PMID:23818142; (TS22, RNA in situ) PMID:34321999
- Ss18l1: (TS22, RNA in situ) PMID:30186101; (TS22, RNA in situ) PMID:34321999
- Ssbp2: (TS20, RNA in situ) PMID:20436479; (TS24, RNA in situ) PMID:20436479; 2 more
- Ssh1: (TS22, RNA in situ) PMID:14531860
- Ssh2: (TS22, RNA in situ) PMID:14531860
- Ssh3: (TS22, RNA in situ) PMID:14531860
- Sstr2: (TS22, RNA in situ) PMID:34321999
- St18: (TS21, RNA in situ) PMID:24214099; (TS22, RNA in situ) PMID:34321999
- St3gal1: (TS22, RNA in situ) PMID:21862448; (TS22, RNA in situ) PMID:34321999
- St7: (TS22, RNA in situ) PMID:34321999
- St8sia2: (TS24, RNA in situ) PMID:9231707; (TS27, RNA in situ) PMID:9231707
- St8sia3: (TS22, RNA in situ) PMID:34321999; (TS22, RNA in situ) PMID:20798045
- Stam2: (TS25, knock-in reporter) PMID:22143071; (TS24, knock-in reporter) PMID:22143071; 2 more
- Stard7: (TS24, RNA in situ) PMID:15226823
- Stau1: (TS20, immunohistochemistry) PMID:34678304; (TS26, immunohistochemistry) PMID:34678304
- Stau2: (TS22, RNA in situ) PMID:34321999; (TS23, immunohistochemistry) PMID:34345913; 1 more
- Stc1: (TS22, RNA in situ) PMID:34321999
- Stim2: (TS22, RNA in situ) PMID:34321999
- Stip1: (TS24, immunohistochemistry) PMID:19760599
- Stk11: (TS22, RNA in situ) PMID:34321999
- Stk17b (serine/threonine kinase 17b (apoptosis-inducing)): (TS22, RNA in situ) PMID:34321999
- Stk24: (TS22, RNA in situ) PMID:34321999; (TS23, immunohistochemistry) PMID:34518307
- Stk25: (TS23, immunohistochemistry) PMID:34518307; (TS22, RNA in situ) PMID:21111240
- Stk3: (TS22, RNA in situ) PMID:34321999
- Stk32b (serine/threonine kinase 32B): (TS22, RNA in situ) PMID:34321999
- Stk38 (serine/threonine kinase 38): (TS22, RNA in situ) PMID:34321999
- Stk40: (TS23, RNA in situ) PMID:15893606
- Stmn2: (TS23, RNA in situ) PMID:15229646; (TS26, immunohistochemistry) PMID:24469251; 1 more
- Stmn3: (TS22, RNA in situ) PMID:34321999
- Stmn4: (TS22, RNA in situ) PMID:34321999
- Strada (STE20-related kinase adaptor alpha): (TS25, immunohistochemistry) PMID:20424326
- Stradb: (TS22, RNA in situ) PMID:34321999
- Stx12 (syntaxin 12): (TS24, immunohistochemistry) PMID:12172780; (TS26, immunohistochemistry) PMID:12172780; 1 more
- Stx1a: (TS22, RNA in situ) PMID:34321999; (TS25, immunohistochemistry) PMID:29191246
- Stx7: (TS22, RNA in situ) PMID:34321999
- Stxbp1: (TS22, RNA in situ) PMID:34321999; (TS25, immunohistochemistry) PMID:29191246; 1 more
- Stxbp2: (TS22, RNA in situ) PMID:34321999
- Stxbp6: (TS22, RNA in situ) PMID:34321999
- Suclg1: (TS22, RNA in situ) PMID:19521500
- Suclg2: (TS22, RNA in situ) PMID:34321999
- Sufu: (TS22, RNA in situ) PMID:34321999
- Sugp1: (TS22, RNA in situ) PMID:34321999
- Sugp2: (TS22, RNA in situ) PMID:34321999; (TS22, RNA in situ) PMID:23818142
- Sulf2: (TS22, RNA in situ) PMID:34321999
- Supt16 (SPT16, facilitates chromatin remodeling subunit): (TS22, RNA in situ) PMID:34321999
- Supt4a: (TS22, RNA in situ) PMID:34321999
- Susd4: (TS22, RNA in situ) PMID:34321999
- Sv2a: (TS22, RNA in situ) PMID:34321999
- Sv2b: (TS22, RNA in situ) PMID:34321999
- Svbp: (TS22, RNA in situ) PMID:34321999
- Svet1: (TS27, RNA in situ) PMID:11493521; (TS26, RNA in situ) PMID:11493521; 1 more
- Svop: (TS22, RNA in situ) PMID:34321999
- Swap70: (TS22, RNA in situ) PMID:34321999
- Sybu: (TS22, RNA in situ) PMID:18725516; (TS22, RNA in situ) PMID:34321999
- Syf2 (SYF2 homolog, RNA splicing factor (S. cerevisiae)): (TS22, RNA in situ) PMID:34321999
- Syn1: (TS22, RNA in situ) PMID:34321999
- Syn2: (TS22, RNA in situ) PMID:34321999
- Syngap1: (TS22, RNA in situ) PMID:34321999
- Syngr3: (TS22, RNA in situ) PMID:34321999
- Synj1: (TS22, RNA in situ) PMID:34321999
- Synrg: (TS22, RNA in situ) PMID:34321999
- Syp: (TS23, RNA in situ) PMID:24694561; (TS20, immunohistochemistry) PMID:8717339; 1 more
- Syt1: (TS22, RNA in situ) PMID:34321999
- Syt4: (TS22, RNA in situ) PMID:34321999
- Syt5: (TS22, RNA in situ) PMID:34321999
- Syt7: (TS22, RNA in situ) PMID:34321999
- Szt2 (SZT2 subunit of KICSTOR complex): (TS22, RNA in situ) PMID:34321999
- Tac2: (TS22, RNA in situ) PMID:34321999
- Tacc2: (TS22, RNA in situ) PMID:34321999
- Tagln3: (TS22, RNA in situ) PMID:34321999
- Tanc2: (TS22, RNA in situ) PMID:34321999
- Taok1: (TS22, RNA in situ) PMID:34321999
- Taok2: (TS26, immunohistochemistry) PMID:22683681
- Taok3: (TS22, RNA in situ) PMID:34321999
- Tasor2: (TS22, RNA in situ) PMID:34321999
- Tbc1d14: (TS22, RNA in situ) PMID:34321999
- Tbc1d24: (TS22, RNA in situ) PMID:34321999
- Tbc1d8: (TS22, RNA in situ) PMID:34321999
- Tbr1: (TS22, RT-PCR) PMID:28968791; (TS22, RNA in situ) PMID:34321999; 42 more
- Tbx19 (T-box 19): (TS24, RNA in situ) PMID:20436479; (TS20, RNA in situ) PMID:20436479; 1 more
- Tbx2 (T-box 2): (TS24, RNA in situ) PMID:20436479; (TS22, RNA in situ) PMID:20436479; 1 more
- Tcaf1: (TS22, RNA in situ) PMID:34321999
- Tcerg1: (TS22, RNA in situ) PMID:34321999
- Tcf19: (TS24, RNA in situ) PMID:20436479; (TS22, RNA in situ) PMID:20436479; 2 more
- Tcf4: (TS24, RNA in situ) PMID:39664574; (TS26, RNA in situ) PMID:39664574; 4 more
- Tcp1: (TS22, RNA in situ) PMID:19521500; (TS22, RNA in situ) PMID:34321999
- Tcp11l2: (TS22, RNA in situ) PMID:34321999
- Tenm1: (TS23, RNA in situ) PMID:16919471; (TS26, RNA in situ) PMID:16919471; 1 more
- Tenm2: (TS23, RNA in situ) PMID:16919471; (TS26, RNA in situ) PMID:16919471; 4 more
- Tenm3: (TS22, RNA in situ) PMID:34321999; (TS23, RNA in situ) PMID:16919471; 1 more
- Tenm4: (TS26, RNA in situ) PMID:16919471; (TS23, RNA in situ) PMID:16919471; 1 more
- Terf2: (TS27, immunohistochemistry) PMID:17409236; (TS26, immunohistochemistry) PMID:17409236
- Tes: (TS22, RNA in situ) PMID:34321999
- Tfg: (TS22, RNA in situ) PMID:19521500
- Tgfb1i1: (TS24, RNA in situ) PMID:28935710
- Tgfbr1: (TS24, RNA in situ) PMID:15142957; (TS24, RNA in situ) PMID:20436479; 3 more
- Tgs1: (TS22, RNA in situ) PMID:34321999
- Thbs1: (TS22, RNA in situ) PMID:20436479; (TS24, RNA in situ) PMID:20436479; 1 more
- Thbs3 (thrombospondin 3): (TS22, RNA in situ) PMID:34321999
- Thra: (TS22, RNA in situ) PMID:34321999
- Thrsp: (TS20, RNA in situ) PMID:20436479; (TS24, RNA in situ) PMID:20436479; 1 more
- Thsd4: (TS20, RNA in situ) PMID:20436479; (TS22, RNA in situ) PMID:20436479; 1 more
- Thtpa: (TS22, RNA in situ) PMID:34321999
- Tiam2: (TS25, RNA in situ) PMID:11900975; (TS22, RNA in situ) PMID:34321999; 1 more
- Ticrr: (TS22, RNA in situ) PMID:34321999
- Timeless: (TS23, RNA in situ) PMID:25448545; (TS25, immunohistochemistry) PMID:25448545; 3 more
- Timm44: (TS22, RNA in situ) PMID:34321999
- Timm50: (TS22, RNA in situ) PMID:34321999
- Timm8b: (TS22, RNA in situ) PMID:34321999
- Tk1: (TS22, RNA in situ) PMID:19521500; (TS22, RNA in situ) PMID:34321999
- Tkt: (TS26, RNA in situ) PMID:18055048; (TS24, RNA in situ) PMID:18055048
- Tlcd3b: (TS22, RNA in situ) PMID:34321999
- Tle1: (TS20, immunohistochemistry) PMID:9572356; (TS24, RNA in situ) PMID:8645603; 5 more
- Tle3: (TS22, RNA in situ) PMID:34321999; (TS24, RNA in situ) PMID:8645603; 1 more
- Tle4: (TS27, RNA in situ) PMID:11859196; (TS24, immunohistochemistry) PMID:9572356; 5 more
- Tle6: (TS22, RNA in situ) PMID:16314515
- Tmcc1: (TS22, RNA in situ) PMID:21345367
- Tmcc3: (TS22, RNA in situ) PMID:34321999; (TS22, RNA in situ) PMID:20436479; 2 more
- Tmeff1: (TS22, RNA in situ) PMID:34321999
- Tmem107: (TS22, RNA in situ) PMID:34321999
- Tmem108 (transmembrane protein 108): (TS22, RNA in situ) PMID:34321999
- Tmem130: (TS22, RNA in situ) PMID:34321999
- Tmem131: (TS22, RNA in situ) PMID:34321999
- Tmem132a: (TS22, RNA in situ) PMID:34321999
- Tmem150c: (TS22, RNA in situ) PMID:34321999
- Tmem151a: (TS24, RNA in situ) PMID:20436479; (TS22, RNA in situ) PMID:20436479; 1 more
- Tmem151b: (TS22, RNA in situ) PMID:34321999
- Tmem178: (TS22, RNA in situ) PMID:34321999
- Tmem178b: (TS22, RNA in situ) PMID:34321999
- Tmem184c: (TS22, RNA in situ) PMID:19521500
- Tmem229b: (TS22, RNA in situ) PMID:34321999
- Tmem35a: (TS22, RNA in situ) PMID:34321999
- Tmem41a: (TS22, RNA in situ) PMID:34321999
- Tmem44: (TS22, RNA in situ) PMID:34321999
- Tmem47: (TS22, RNA in situ) PMID:34321999
- Tmem50b: (TS22, RNA in situ) PMID:18541381; (TS22, RNA in situ) PMID:34321999
- Tmem59l: (TS22, RNA in situ) PMID:34321999
- Tmem74: (TS22, RNA in situ) PMID:34321999
- Tmem74b (transmembrane protein 74B): (TS22, RNA in situ) PMID:34321999
- Tmem9 (transmembrane protein 9): (TS22, RNA in situ) PMID:34321999
- Tmsb10: (TS22, RNA in situ) PMID:34321999
- Tmsb4x: (TS22, RNA in situ) PMID:19521500; (TS22, RNA in situ) PMID:34321999
- Tmtc1: (TS22, RNA in situ) PMID:34321999
- Tnfaip3 (tumor necrosis factor, alpha-induced protein 3): (TS22, RNA in situ) PMID:34321999
- Tnfrsf21: (TS22, RNA in situ) PMID:34321999
- Tnk2 (tyrosine kinase, non-receptor, 2): (TS26, RNA in situ) PMID:16750431; (TS20, RNA in situ) PMID:16750431; 2 more
- Tnks: (TS22, RNA in situ) PMID:34321999
- Tnrc6a: (TS22, RNA in situ) PMID:34321999
- Tnrc6c: (TS22, RNA in situ) PMID:34321999
- Tomm20: (TS22, RNA in situ) PMID:34321999
- Top1: (TS22, RNA in situ) PMID:34321999; (TS22, RNA in situ) PMID:19521500
- Top2b: (TS26, immunohistochemistry) PMID:16923961; (TS26, immunohistochemistry) PMID:22474351; 1 more
- Tox: (TS22, RNA in situ) PMID:34321999
- Tpi1: (TS22, RNA in situ) PMID:34321999
- Tpt1: (TS22, RNA in situ) PMID:34321999
- Tra2b: (TS23, immunohistochemistry) PMID:23818142; (TS22, RNA in situ) PMID:34321999; 1 more
- Tradd: (TS22, RNA in situ) PMID:34321999
- Traf4: (TS22, RNA in situ) PMID:34321999
- Trafd1: (TS22, RNA in situ) PMID:34321999
- Trak1: (TS22, RNA in situ) PMID:34321999
- Trap1: (TS22, RNA in situ) PMID:34321999
- Trappc10: (TS22, RNA in situ) PMID:34321999
- Trappc2b: (TS22, RNA in situ) PMID:34321999
- Trappc9: (TS23, immunohistochemistry) PMID:20004763
- Tril: (TS22, RNA in situ) PMID:34321999
- Trim2: (TS22, RNA in situ) PMID:34321999
- Trim3 (tripartite motif-containing 3): (TS22, RNA in situ) PMID:34321999
- Trim32: (TS22, RNA in situ) PMID:34321999
- Trim9 (tripartite motif-containing 9): (TS23, RNA in situ) PMID:11960705; (TS22, RNA in situ) PMID:11960705; 1 more
- Trio: (TS22, RNA in situ) PMID:30177526; (TS22, RNA in situ) PMID:34321999
- Trip6: (TS24, RNA in situ) PMID:20436479; (TS22, RNA in situ) PMID:20436479; 1 more
- Trnp1: (TS22, RNA in situ) PMID:20798045; (TS22, RNA in situ) PMID:34321999; 1 more
- Trp53: (TS22, RNA in situ) PMID:34321999; (TS22, immunohistochemistry) PMID:11040211
- Trp53bp1: (TS25, immunohistochemistry) PMID:26303202; (TS22, immunohistochemistry) PMID:21734301; 1 more
- Trp53bp2: (TS22, RNA in situ) PMID:34321999
- Trp53i11: (TS22, RNA in situ) PMID:34321999
- Trp53inp1: (TS24, RNA in situ) PMID:20436479; (TS22, RNA in situ) PMID:20436479; 2 more
- Trp53inp2: (TS22, RNA in situ) PMID:34321999
- Trpc4: (TS24, RNA in situ) PMID:17345099
- Trpc4ap: (TS22, RNA in situ) PMID:34321999
- Trpc7: (TS22, RNA in situ) PMID:34321999
- Trpv2: (TS22, RNA in situ) PMID:34321999
- Trrap: (TS22, RNA in situ) PMID:30186101; (TS22, RNA in situ) PMID:34321999
- Tsc1 (TSC complex subunit 1): (TS22, RNA in situ) PMID:34321999
- Tsc22d1: (TS24, RNA in situ) PMID:20436479; (TS22, RNA in situ) PMID:34321999; 2 more
- Tsc22d4: (TS22, RNA in situ) PMID:34321999
- Tspan13: (TS26, RNA in situ) PMID:18055048; (TS24, RNA in situ) PMID:18055048
- Tspan5: (TS22, RNA in situ) PMID:11472858
- Tspyl2 (TSPY-like 2): (TS20, immunohistochemistry) PMID:16374801; (TS23, immunohistochemistry) PMID:16374801
- Tspyl4: (TS22, RNA in situ) PMID:34321999
- Tsr3: (TS24, RNA in situ) PMID:20436479; (TS22, RNA in situ) PMID:20436479; 1 more
- Ttc28: (TS22, RNA in situ) PMID:34321999
- Ttc3: (TS22, RNA in situ) PMID:34321999
- Ttc33: (TS22, RNA in situ) PMID:19521500
- Ttll1: (TS22, RNA in situ) PMID:34321999
- Tuba1a (tubulin, alpha 1A): (TS24, RNA in situ) PMID:17584854; (TS22, RNA in situ) PMID:34321999
- Tuba1b: (TS22, RNA in situ) PMID:34321999
- Tuba8: (TS24, RNA in situ) PMID:20466094; (TS23, RNA in situ) PMID:19896110; 1 more
- Tubb2b: (TS26, RNA in situ) PMID:18055048; (TS24, RNA in situ) PMID:18055048
- Tubb3: (TS23, immunohistochemistry) PMID:27596508; (TS23, immunohistochemistry) PMID:26655900; 66 more
- Tubb4a: (TS22, RNA in situ) PMID:34321999
- Tubb6 (tubulin, beta 6 class V): (TS22, RNA in situ) PMID:34321999
- Tubgcp2: (TS22, RNA in situ) PMID:19521500
- Tulp4: (TS22, RNA in situ) PMID:34321999
- Tusc3: (TS22, RNA in situ) PMID:34321999
- Twist1: (TS22, RNA in situ) PMID:34321999
- Txnip: (TS22, RNA in situ) PMID:34321999
- Txnrd1: (TS22, RNA in situ) PMID:34321999
- Uba1y: (TS22, RNA in situ) PMID:34321999
- Uba6: (TS22, RNA in situ) PMID:34321999
- Ube2d1 (ubiquitin-conjugating enzyme E2D 1): (TS22, RNA in situ) PMID:34321999
- Ube2g2: (TS22, RNA in situ) PMID:34321999
- Ube2i: (TS22, RNA in situ) PMID:34321999
- Ube2ql1: (TS22, RNA in situ) PMID:34321999
- Ube2v2: (TS22, RNA in situ) PMID:34321999
- Ube3a: (TS22, RNA in situ) PMID:34321999
- Ube3b: (TS22, RNA in situ) PMID:23200864; (TS24, RNA in situ) PMID:23200864
- Ube4b: (TS22, RNA in situ) PMID:34321999
- Ubtf: (TS22, RNA in situ) PMID:19521500
- Uchl1: (TS22, RNA in situ) PMID:34321999
- Ucma (upper zone of growth plate and cartilage matrix associated): (TS22, RNA in situ) PMID:34321999
- Ucp2: (TS23, immunohistochemistry) PMID:28276603
- Ulk1: (TS22, RNA in situ) PMID:34321999
- Ulk2: (TS22, RNA in situ) PMID:34321999
- Unc13a: (TS22, RNA in situ) PMID:34321999
- Unc5a: (TS24, RNA in situ) PMID:23457482; (TS22, RNA in situ) PMID:34321999
- Unc5b (unc-5 netrin receptor B): (TS23, RNA in situ) PMID:21673655; (TS24, RNA in situ) PMID:23457482
- Unc5c: (TS25, RNA in situ) PMID:21862448; (TS23, RNA in situ) PMID:21862448; 1 more
- Unc5d (unc-5 netrin receptor D): (TS26, RNA in situ) PMID:21673655
- Upf3b: (TS26, RNA in situ) PMID:23821644; (TS26, immunohistochemistry) PMID:23821644; 1 more
- Uqcc1: (TS24, RNA in situ) PMID:11118897
- Usp11: (TS22, RNA in situ) PMID:34321999
- Usp22: (TS22, RNA in situ) PMID:34321999
- Usp29: (TS22, RNA in situ) PMID:34321999
- Usp39: (TS22, RNA in situ) PMID:19521500
- Usp46: (TS22, RNA in situ) PMID:34321999
- Usp49 (ubiquitin specific peptidase 49): (TS22, RNA in situ) PMID:34321999
- Usp9x: (TS22, RNA in situ) PMID:34321999
- Utp25: (TS22, RNA in situ) PMID:34321999
- Uxt: (TS22, RNA in situ) PMID:21862448
- Vac14: (TS22, RNA in situ) PMID:34321999
- Vamp2: (TS22, RNA in situ) PMID:34321999
- Vamp7: (TS22, RNA in situ) PMID:34321999
- Vangl1: (TS25, RNA in situ) PMID:16487141
- Vangl2: (TS25, RNA in situ) PMID:16487141
- Vars1: (TS22, RNA in situ) PMID:34321999
- Vash1: (TS22, RNA in situ) PMID:34321999
- Vash2: (TS22, RNA in situ) PMID:34321999
- Vav2: (TS22, RNA in situ) PMID:34321999
- Vax1: (TS22, RNA in situ) PMID:20436479; (TS24, RNA in situ) PMID:20436479; 1 more
- Vax2 (ventral anterior homeobox 2): (TS22, RNA in situ) PMID:20798045
- Vcp: (TS22, RNA in situ) PMID:19521500
- Vegfa: (TS22, RNA in situ) PMID:34321999
- Vezt: (TS21, RNA in situ) PMID:20188128; (TS22, RNA in situ) PMID:34321999
- Vim: (TS20, RNA in situ) PMID:20436479; (TS24, RNA in situ) PMID:20436479; 3 more
- Vldlr: (TS22, RNA in situ) PMID:34321999; (TS21, RNA in situ) PMID:10380922; 1 more
- Vma22: (TS24, RNA in situ) PMID:16378758; (TS22, RNA in situ) PMID:16378758; 2 more
- Vopp1: (TS22, RNA in situ) PMID:34321999
- Vps39: (TS22, RNA in situ) PMID:34321999
- Vrk2: (TS22, RNA in situ) PMID:34321999
- Vta1: (TS22, RNA in situ) PMID:19521500
- Vxn (vexin): (TS22, RNA in situ) PMID:34321999
- Wac: (TS22, immunohistochemistry) PMID:37402055; (TS27, immunohistochemistry) PMID:37402055
- Wapl: (TS22, RNA in situ) PMID:34321999
- Wasf1 (WASP family, member 1): (TS20, knock-in reporter) PMID:12716942; (TS23, knock-in reporter) PMID:12716942
- Wbp1: (TS22, RNA in situ) PMID:34321999
- Wdr1: (TS22, RNA in situ) PMID:19521500
- Wdr13: (TS22, RNA in situ) PMID:34321999
- Wdr17: (TS22, RNA in situ) PMID:34321999
- Wdr45: (TS27, immunohistochemistry) PMID:34799629; (TS25, immunohistochemistry) PMID:34799629; 1 more
- Wdr47: (TS22, RNA in situ) PMID:34321999
- Wdr5: (TS22, RNA in situ) PMID:30186101; (TS22, RNA in situ) PMID:34321999
- Wdr62: (TS23, immunohistochemistry) PMID:20890279; (TS21, immunohistochemistry) PMID:20890279
- Wdr83: (TS22, immunohistochemistry) PMID:41381792; (TS23, immunohistochemistry) PMID:41381792
- Wdtc1: (TS22, RNA in situ) PMID:34321999
- Wfs1: (TS26, RNA in situ) PMID:24694561; (TS27, RNA in situ) PMID:24694561
- Wif1: (TS22, RNA in situ) PMID:20436479; (TS24, RNA in situ) PMID:20436479; 2 more
- Wnk2 (WNK lysine deficient protein kinase 2): (TS22, RNA in situ) PMID:34321999; (TS22, RNA in situ) PMID:21733846
- Wnt3: (TS27, immunohistochemistry) PMID:33525513; (TS24, immunohistochemistry) PMID:33525513
- Wnt3a: (TS20, RNA in situ) PMID:20436479; (TS22, RNA in situ) PMID:20436479; 1 more
- Wnt5a (WNT family member 5A): (TS21, RNA in situ) PMID:9584130; (TS27, RT-PCR) PMID:22328498
- Wnt7a: (TS22, RNA in situ) PMID:20436479; (TS22, RNA in situ) PMID:34321999; 2 more
- Wnt7b: (TS22, RNA in situ) PMID:34321999; (TS22, RNA in situ) PMID:20436479; 3 more
- Wnt9a: (TS22, RNA in situ) PMID:20436479; (TS20, RNA in situ) PMID:20436479; 1 more
- Wsb2: (TS22, RNA in situ) PMID:34321999
- Wscd1: (TS22, RNA in situ) PMID:34321999
- Wwc1: (TS22, RNA in situ) PMID:34321999
- Wwox: (TS20, immunohistochemistry) PMID:15026124
- Xiap (X-linked inhibitor of apoptosis): (TS22, RNA in situ) PMID:34321999
- Xpo1 (exportin 1): (TS21, immunohistochemistry) PMID:32008040; (TS22, RNA in situ) PMID:34321999; 2 more
- Xpr1: (TS22, RNA in situ) PMID:34321999
- Xrcc6 (X-ray repair cross complementing 6): (TS26, immunohistochemistry) PMID:14576192
- Yaf2: (TS22, RNA in situ) PMID:30186101; (TS22, RNA in situ) PMID:34321999
- Ybx1: (TS21, RNA in situ) PMID:17082189; (TS22, RNA in situ) PMID:34321999
- Ybx3: (TS22, RNA in situ) PMID:19521500
- Yes1: (TS20, immunohistochemistry)
- Ypel2: (TS22, RNA in situ) PMID:34321999; (TS22, RNA in situ) PMID:20436479; 2 more
- Ypel4: (TS24, RNA in situ) PMID:20436479; (TS20, RNA in situ) PMID:20436479; 1 more
- Ythdf3: (TS22, RNA in situ) PMID:34321999
- Ywhag: (TS22, RNA in situ) PMID:34321999
- Ywhaq: (TS22, RNA in situ) PMID:19521500
- Ywhaz (tyrosine 3-monooxygenase/tryptophan 5-monooxygenase activation protein, zeta polypeptide): (TS22, RNA in situ) PMID:34321999
- Zbtb14: (TS22, RNA in situ) PMID:34321999
- Zbtb17: (TS22, RNA in situ) PMID:34321999
- Zbtb18: (TS21, RNA in situ) PMID:17447250; (TS23, RNA in situ) PMID:22119643; 3 more
- Zc2hc1a: (TS22, RNA in situ) PMID:34321999
- Zc3h12a: (TS26, immunohistochemistry) PMID:27523618; (TS20, immunohistochemistry) PMID:27523618; 2 more
- Zc3h4: (TS22, RNA in situ) PMID:19521500
- Zcchc18: (TS22, RNA in situ) PMID:34321999
- Zdhhc2: (TS25, RNA in situ) PMID:21862448; (TS22, RNA in situ) PMID:21862448
- Zdhhc24: (TS22, RNA in situ) PMID:34321999
- Zdhhc9: (TS22, RNA in situ) PMID:34321999
- Zeb2: (TS21, RNA in situ) PMID:15006694; (TS22, RNA in situ) PMID:34321999
- Zfhx2: (TS22, RNA in situ) PMID:16257534; (TS24, RNA in situ) PMID:16257534
- Zfhx2os: (TS24, RNA in situ) PMID:16257534; (TS22, RNA in situ) PMID:16257534
- Zfp148: (TS22, RNA in situ) PMID:34321999
- Zfp207: (TS22, RNA in situ) PMID:34321999
- Zfp248: (TS22, RNA in situ) PMID:34321999
- Zfp28: (TS22, RNA in situ) PMID:34321999
- Zfp335: (TS22, immunohistochemistry) PMID:23178126
- Zfp354c: (TS22, RNA in situ) PMID:34321999
- Zfp408: (TS22, RNA in situ) PMID:34321999
- Zfp423: (TS22, RNA in situ) PMID:34321999
- Zfp428 (zinc finger protein 428): (TS22, RNA in situ) PMID:34321999
- Zfp445: (TS24, RNA in situ) PMID:20436479; (TS20, RNA in situ) PMID:20436479; 1 more
- Zfp462: (TS20, RNA in situ) PMID:20436479; (TS26, RNA in situ) PMID:17207666; 6 more
- Zfp521: (TS22, RNA in situ) PMID:34321999; (TS22, RNA in situ) PMID:21862448
- Zfp57: (TS22, RNA in situ) PMID:34321999
- Zfp599: (TS22, RNA in situ) PMID:34321999
- Zfp608: (TS22, RT-PCR) PMID:21873192
- Zfp609: (TS25, RNA in situ) PMID:28041881
- Zfp7: (TS22, RNA in situ) PMID:34321999
- Zfp704: (TS22, RNA in situ) PMID:34321999
- Zfp74 (zinc finger protein 74): (TS22, RNA in situ) PMID:34321999
- Zfp770: (TS22, RNA in situ) PMID:34321999
- Zfp788: (TS22, RNA in situ) PMID:34321999
- Zfp790: (TS22, RNA in situ) PMID:34321999
- Zfp804a: (TS22, RNA in situ) PMID:34321999
- Zfp811: (TS22, RNA in situ) PMID:34321999
- Zfp871: (TS22, RNA in situ) PMID:34321999
- Zfpm2 (zinc finger protein, multitype 2): (TS24, immunohistochemistry) PMID:27321927; (TS22, RNA in situ) PMID:27321927; 2 more
- Zfr2: (TS22, RNA in situ) PMID:34321999
- Zfta: (TS24, RNA in situ) PMID:20436479; (TS22, RNA in situ) PMID:20436479; 2 more
- Zic2: (TS22, RNA in situ) PMID:20436479; (TS20, RNA in situ) PMID:20436479; 1 more
- Zic3: (TS20, RNA in situ) PMID:20436479; (TS22, RNA in situ) PMID:20436479; 1 more
- Zik1 (zinc finger protein interacting with K protein 1): (TS22, RNA in situ) PMID:34321999
- Zkscan6: (TS22, RNA in situ) PMID:34321999
- Zmiz2: (TS22, RNA in situ) PMID:34321999
- Zmynd8: (TS22, RNA in situ) PMID:34321999
- Znrf2: (TS22, RNA in situ) PMID:34321999
- Zpr1: (TS22, RNA in situ) PMID:34321999
- Zswim6: (TS24, RNA in situ) PMID:20436479; (TS22, RNA in situ) PMID:20436479; 2 more
- Zwint (ZW10 interactor): (TS22, RNA in situ) PMID:34321999
- Zyg11b: (TS22, RNA in situ) PMID:34321999

Identifier: EMAPA:32711
Parent terms: part of cerebral cortex
